Organism: Homo sapiens
Source: Human Protein Atlas

Genes (24):
- PCSK1N (proprotein convertase subtilisin/kexin type 1 inhibitor)
- VGF (VGF nerve growth factor inducible)
- PTPRN (protein tyrosine phosphatase receptor type N)
- DDC (dopa decarboxylase)
- SST (somatostatin)
- CASR (calcium sensing receptor)
- CEACAM5 (CEA cell adhesion molecule 5)
- INA (internexin neuronal intermediate filament protein alpha)
- GRP (gastrin releasing peptide)
- ST8SIA3 (ST8 alpha-N-acetyl-neuraminide alpha-2,8-sialyltransferase 3)
- CALCB (calcitonin related polypeptide beta)
- CALY (calcyon neuron specific vesicular protein)
- SYT4 (synaptotagmin 4)
- CALCA (calcitonin related polypeptide alpha)
- CHGA (chromogranin A)
- CHGB (chromogranin B)
- GFRA4 (GDNF family receptor alpha 4)
- INSM1 (INSM transcriptional repressor 1)
- CELF3 (CUGBP Elav-like family member 3)
- TUNAR (transmembrane neural differentiation associated intracellular calcium regulator)
- SCG2 (secretogranin II)
- CPLX2 (complexin 2)
- SCG3 (secretogranin III)
- CDK5R2 (cyclin dependent kinase 5 regulatory subunit 2)

Gene class: Thyroid gland - Parafollicular cells (cell type enriched in tissue)
